Archboldomys luzonensis: curated Gene Ontology annotations
Source: UniProt-GOA
Evidence codes: ISS sequence or structural similarity

mitochondrial inner membrane (cellular component, GO:0005743)
- MT-CYB (Cytochrome b): located in, ISS
